# tRNA wobble base 5-methoxycarbonylmethyl-2-thiouridinylation

Organism: Drosophila melanogaster
Source: Gene Ontology annotations
Aspect: biological process
Evidence codes: IBA biological aspect of ancestor; ISS sequence or structural similarity

The process whereby a wobble base uridine residue in a tRNA is modified to 5-methoxycarbonylmethyl-2-thiouridine.

Genes annotated directly (3):
- Dph3 (Diphthamide biosynthesis 3): involved in, ISS
- Elp1 (Elongator complex protein 1): involved in, IBA
- Elp3 (Elongator complex protein 3): involved in, IBA

Identifier: GO:0002926
Synonyms: mcm5 modification; mcm5s2U34 biosynthesis; tRNA wobble base 5-methoxycarbonylmethyl-2-thiouridine biosynthesis
Parent terms: is a tRNA wobble uridine modification
